Organism: Homo sapiens
Source: Enrichr library BioPlex 2017
Set type: proteins that physically interact with the named protein or belong to its complex
Resource: http://bioplex.hms.harvard.edu/

Genes (11):
AURKA, BTRC, CAPZA2, CNOT11, CNOT7, GADD45B, MMP7, NANOS2, RIBC1, TOB1, WRAP73

Gene list: TNKS1BP1
